Organism: Mus musculus
Source: Enrichr library ENCODE TF ChIP-seq 2015 (part 1 of 2)
Set type: target genes near binding peaks of a transcription factor in ChIP experiments
Resource: http://genome.ucsc.edu/ENCODE/downloads.html

Genes (4888):
1110002L01Rik, 1110006O24Rik, 1110032F04Rik, 1110036E04Rik, 1110038B12Rik, 1110038F14Rik, 1110059E24Rik, 1110059G10Rik, 1300002E11Rik, 1600029I14Rik, 1700001G11Rik, 1700001G17Rik, 1700001L05Rik, 1700003G18Rik, 1700012D01Rik, 1700016H13Rik, 1700025G04Rik, 1700028E10Rik, 1700028I16Rik, 1700066M21Rik, 1700084E18Rik, 1700096K18Rik, 1700101I11Rik, 1700105P06Rik, 1700113A16Rik,
1700123M08Rik, 1810009A15Rik, 1810012K16Rik, 1810021B22Rik, 1810030O07Rik, 1810034E14Rik, 1810062G17Rik, 1810062O18Rik, 2010320M18Rik, 2210016L21Rik, 2210408I21Rik, 2300009A05Rik, 2310001K24Rik, 2310009B15Rik, 2310011J03Rik, 2310022A10Rik, 2310057M21Rik, 2310061I04Rik, 2410004B18Rik, 2410006H16Rik, 2510002D24Rik, 2610008E11Rik, 2610035D17Rik, 2610206C17Rik, 2610318N02Rik,
2610524H06Rik, 2700099C18Rik, 2810021J22Rik, 2810029C07Rik, 2810408I11Rik, 2810408M09RIK, 2810454H06Rik, 2900060B14Rik, 2900076A07Rik, 2900097C17RIK, 3110001I22RIK, 3110021A11Rik, 3110045C21Rik, 3110070M22Rik, 3830408C21Rik, 4632415L05Rik, 4732491K20Rik, 4833439L19Rik, 4921531C22Rik, 4921536K21Rik, 4930404I05Rik, 4930429F24Rik, 4930444P10Rik, 4930453N24Rik, 4930465K10Rik,
4930467K11Rik, 4930471M09Rik, 4930473A02Rik, 4930483J18Rik, 4930503L19Rik, 4930506C21Rik, 4930515G01Rik, 4930522O17Rik, 4930549G23Rik, 4930556M19Rik, 4930563E22Rik, 4930577N17Rik, 4930579K19Rik, 4931440J10Rik, 4932412D23Rik, 4933404O12Rik, 4933405D12Rik, 4933406C10Rik, 4933421O10Rik, 4933427E11Rik, 4933433G15Rik, 5031434O11Rik, 5031439G07Rik, 5430402O13Rik, 5530601H04Rik,
5730405O15Rik, 6230400D17Rik, 6330418K02Rik, 6430550D23Rik, 6430571L13Rik, 6530402F18Rik, 6720483E21Rik, 8430429K09Rik, 9130401M01Rik, 9230112J17Rik, 9230116N13Rik, 9330151L19Rik, 9430038I01Rik, 9430083A17Rik, 9430091E24Rik, 9530027J09Rik, 9530068E07Rik, 9930012K11Rik, A230072C01Rik, A330041J22Rik, A430005L14Rik, A430033K04Rik, A630066F11Rik, A830018L16Rik, A930005H10Rik,
A930015D03Rik, A930016O22Rik, A930018P22Rik, AA414768, AA465934, AA543186, Aacs, Aagab, Aamp, Aars1, Aasdh, AB124611, Abca1, Abca2, Abca5, Abcb10, Abcb6, Abcb7, Abcb8, Abcb9, Abcc1, Abcc4, Abcd1, Abcd3, Abcf1,
Abcg4, Abhd10, Abhd12, Abhd13, Abhd14a, Abhd14b, Abhd16a, Abhd17b, Abhd17c, Abhd2, Abhd4, Abhd8, Abi2, Abl2, Abraxas1, Abt1, Acaa2, Acad11, Acads, Acat1, Acbd7, Acer2, Acer3, Acot2, Acox1,
Acp1, Acp2, Acp6, Acsf2, Acsl4, Actb, Actg1, Actl6a, Actn1, Actr1a, Actr1b, Actr3, Actr3b, Actr6, Actr8, Actrt3, Acvr2a, Acy1, Acy3, Adam17, Adam22, Adamts10, Adamts20, Adamtsl5, Adap1,
Adar, Adck1, Adcy3, Adgrv1, Adh5, Adi1, Adipor1, Adissp, Adk, Adm2, Adnp2, Ado, Adora2b, Adprm, Adrb2, Adsl, Aff4, Afg2a, Afg3l2, Aftph, Agbl3, Ager, Agfg1, Agfg2, Aggf1,
Agl, Ago1, Agpat2, Agps, Agtpbp1, Agtr1a, Agtrap, Ahsa1, Ahsa2, AI314180, AI316807, AI413582, AI464131, AI837181, AI846148, Aifm1, Aimp2, Airim, AK010878, AK129341, Akap10, Akap13, Akap7, Akap8, Akap9,
Akirin1, Akirin2, Akna, Akr1a1, Akr1b10, Akr7a5, Alas1, Aldh2, Aldh3a2, Aldh6a1, Alg11, Alg13, Alg5, Alg9, Alkbh5, Alkbh7, Alkbh8, Alms1, Alpk1, Als2, Als2cl, Alyref, Ambra1, Amer1, Amh,
Amigo3, Ammecr1, Ammecr1l, Amz2, Anapc11, Anapc16, Anapc4, Anapc5, Anapc7, Ankfy1, Ankhd1, Ankib1, Ankmy2, Ankra2, Ankrd12, Ankrd13c, Ankrd16, Ankrd28, Ankrd34b, Ankrd37, Ankrd39, Ankrd44, Ankrd46, Ankrd50, Ankrd54,
Ankrd60, Ankrd9, Anks1, Anks3, Antkmt, Antxr2, Anxa11, Anxa4, Anxa5, Anxa6, Aoc2, Aox1, Ap1ar, Ap1g1, Ap1g2, Ap1m1, Ap1s3, Ap2b1, Ap2m1, Ap2s1, Ap3b1, Ap3d1, Ap3m1, Ap3s2, Ap4e1,
Apaf1, Apbb1ip, Apc, Apex1, Aph1b, Aph1c, Apip, Aplp2, Apmap, Apoo, Apoo-ps, Apool, App, Appbp2, Appl1, Aptx, Aqp11, Araf, Arap1, Arb2a, Arcn1, Arel1, Arf2, Arf3, Arf4,
Arf6, Arfgap2, Arfgap3, Arfgef1, Arfgef2, Arfgef3, Arfip1, Arfip2, Por, Arfrp1, Arhgap11a, Arhgap12, Arhgap18, Arhgap10, Arhgap25, Arhgap26, Arhgap30, Arhgap33, Arhgap35, Arhgap39, Arhgap9, Arhgef10, Arhgef12, Arhgef25, Arhgef40, Arhgef9,
Arid3a, Arid5a, Arl10, Arl16, Arl2, Arl2bp, Arl4d, Arl6, Arl5a, Arl6ip4, Arl8a, Arln, Armc6, Armcx3, Armcx5, Armh3, Arnt, Arpc5l, Arrdc3, Arsb, Arsk, Dok1, Arv1, As3mt, Asap1, Asb13,
Asb17os, Asb7, Ascc2, Ascc3, Asf1a, Ash2l, Asl, Asns, Aspm, Asrgl1, Asxl1, Asxl2, Atad1, Atad2b, Atad3a, Atad5, Atcayos, Atf3, Atf5, Atf6, Atf7, Atf7ip, Atg12, Atg14, Atg16l1,
Atg4a, Atg4b, Atg4c, Atic, Atl1, Atl2, Atn1, Atoh7, Atox1, Atp11a, Atp11b, Atp13a2, Atp1b2, Atp1b3, Atp2a2, Atp2c1, Atp5f1b, Atp5me, Atp5mj, Atp5pf, Atp6ap1, Atp6ap2, Atp6v0a1, Atp6v0a2, Atp6v1d,
Atp6v1e1, Atp6v1h, Atp7a, Atp8b2, Atp8b5, Atp9b, Atpsckmt, Atraid, Atrip, Atxn10, Atxn1l, Atxn2l, Atxn3, Atxn7l3, AU040320, AU041133, Auh, Aup1, Aurkaip1, Avil, AW011738, AW146154, AW554918, AY074887, B230219D22Rik,
B2m, B3galt4, B3galt6, B3glct, B3GNT1, B3gnt8, B4galnt3, B4galt3, B4galt5, B4galt7, B930059L03Rik, Babam2, Bad, Bag1, Bag3, Bag5, Bag6, Baiap2, Bambi, Banf1, Batf, Batf3, Bax, Baz1a, Baz1b,
BB557941, Bbln, Bbof1, Bbs1, Bbs12, Bbs4, Bbs9, BC003331, BC005561, BC005764, BC016423, BC018507, BC022687, BC023829, BC026590, BC028528, BC029722, BC030867, BC031181, BC031361, BC048644, BC051142, BC051226, BC056474, BC068157,
BC090627, Bcam, Bcap29, Bcap31, Bcar1, Bcl10, Bcl2, Bcl2l11, Bcl2l13, Bcl3, Bcl7a, Bcl7b, Bcl7c, Bclaf3, Bcorl1, Bcs1l, Bend3, Bet1, Bfar, Bid, Bik, Bin2, Bin3, Bloc1s2, Bloc1s3,
Bloc1s6, Bltp1, Bltp3a, Bmf, Bmi1, Bmp1, Bmp8a, Bmyc, Bnip1, Bnip2, Bod1, Bola1, Borcs6, Bpgm, Bphl, Bpnt2, Brap, Brd1, Brd7, Brd9, Brdt, Brf1, Bri3bp, Brip1, Brk1,
Brms1, Brms1l, Brpf1, Brpf3, Brsk1, Brwd1, Bscl2, Bsg, Btbd10, Btbd7, Btbd8, Btc, Btd, Btg1, Btg2, Btrc, Bub1, Bub1b, Bub3, Bud31, Bzw1, C030006K11Rik, C030037D09Rik, C1galt1c1, C2cd2, C2cd2l,
C2cd3, C530005A16Rik, C78339, C87436, C920009B18Rik, C920021L13Rik, C9orf72, Ca1, Ca12, Cab39, Cabyr, Cacna1h, Cacna2d2, Cacng4, Cad, Cadps, Cage1, Cahm, Calcoco1, Calm1, Calm2, Camk1, Camk2g, Camk4, Camkk1,
Camkk2, Caml, Camsap1, Cand1, Cap2, Capn10, Capn2, Capn5, Capn7, Capns1, Caprin2, Capza1, Capza2, Capzb, Card19, Carhsp1, Carm1, Cars1, Cars2, Casd1, Casp2, Casp3, Casp7, Casp8ap2, Casp9,
Castor2, Catsper2, Cbarp, Cbfa2t2, Cbfa2t3, Cbl, Cblb, Cbr1, Cbs, Cbx2, Cbx4, Cbx7, Cbx8, Cby1, Cc2d1a, Cc2d1b, Ccar2, Ccdc12, Ccdc126, Ccdc137, Ccdc149, Ccdc172, Ccdc18, Ccdc191, Ccdc22,
Ccdc25, Ccdc43, Ccdc51, Ccdc57, Ccdc59, Ccdc66, Ccdc74a, Ccdc85b, Ccdc86, Ccdc88a, Ccdc88b, Ccdc97, Ccdc9b, Cchcr1, Ccl27a, Ccn1, Ccnb1, Ccnd2, Ccnd3, Ccndbp1, Ccne1, Ccng1, Ccng2, Ccnh, Ccnj,
Ccnl2, Ccno, Ccny, Ccp110, Ccpg1, Ccrl2, Ccs, Ccser2, Ccz1, Cd164, Cd24a, Cd2ap, Cd37, Cd46, Cd55, Cd68, Cd99l2, Cda, Cdadc1, Cdan1, Cdc123, Cdc16, Cdc25a, Cdc25b, Cdc25c,
Cdc37, Cdc37l1, Cdc42, Cdc42ep2, Cdc42ep3, Cdc45, Cdc6, Cdc7, Cdca2, Cdca5, Cdca7l, Cdca8, Cdh24, Cdip1, Cdipt, Cdk1, Cdk10, Cdk16, Cdk18, Cdk20, Cdk4, Cdk5rap2, Cdk7, Cdkal1, Cdkn2aip,
Cdkn3, Cdr2l, Cdt1, Cdv3, Ceacam1, Cebpa, Cebpd, Cebpg, Cebpz, Cecr2, Cenatac, Cenpb, Cenpe, Cenpf, Cenpi, Cenpk, Cenpn, Cenpo, Cenpp, Cenpt, Cenpv, Cenpw, Cep120, Cep128, Cep131,
Cep164, Cep170b, Cep19, Cep192, Cep20, Cep250, Cep350, Cep41, Cep57l1, Cep63, Cep68, Cep70, Cep72, Cep85, Cep85l, Cercam, Cerk, Cers1, Cers2, Cers4, Cetn2, Cetn3, Cetn4, Cfap298, Cfap36,
Cfap61, Cfap68, Cfap96, Cfdp1, Cfl2, Cgas, Cggbp1, Cgrrf1, Chaf1a, Chaf1b, Chaserr, Chchd1, Chchd3, Chchd4, Chd2, Chek1, Chka, Chkb, Chlsn, Chmp1a, Chmp1b, Chmp2b, Chmp6, Chpt1, Chst15,
Chst3, Chsy1, Churc1, Ciao1, Ciart, Cib2, Cinp, Cipc, Cirbp, Cisd1, Cish, Cited2, Cited4, Ciz1, Cklf, Cks1b, Clasp1, Clcn5, Clcn7, Cldn13, Cldn23, Cldn34c1, Clic4, Clip1, Clk4,
Clmb, Cln5, Cln6, Clns1a, Clock, Clp1, Clptm1l, Clpx, Clstn3, Cltb, Clvs2, Clybl, Cmc1, Cmc2, Cmtm3, Cmtm8, Cmtr2, Cnbd2, Cnep1r1, Cnn2, Cnnm3, Cnot1, Cnot11, Cnot2, Cnot3,
Cnot6, Cnppd1, Cnpy2, Cnpy3, Cnr2, Cnst, Cntrl, Coa4, Coa5, Coa7, Coa8, Cog3, Cog5, Cog7, Coil, Colgalt1, Commd4, Commd6, Comtd1, Copa, Copb1, Copb2, Cope, Copg1, Copg2,
Coprs, Cops3, Cops5, Cops6, Cops7b, Cops8, Copz1, Coq10b, Coq2, Coq5, Coq6, Coq8a, Coq8b, Coq9, Coro1b, Coro7, Cotl1, Cox10, Cox11, Cox16, Cox19, Cox6a1, Cox7b, Cox7c, Cox8a,
Cpap, Cplane1, Cpne2, Cpne3, Cpped1, Cpsf3, Cpsf4, Cpt1a, Cpt2, Crcp, Crebl2, Creg1, Creld1, Creld2, Crk, Crkl, Crnkl1, Crocc, Crot, Crppa, Crtap, Crtc2, Crtc3, Cryl1, Cryzl1,
Cs, Csde1, Csnk1a1, Csnk1d, Csnk1g1, Csnk1g2, Csnk1g3, Csnk2a1, Csnk2b, Csrnp2, Csrp2, Cstb, Cstf1, Cstf2, Cstf3, Ctbp2, Scp2, Ctf1, Cth, Ctnna3, Ctnnbip1, Ctnnbl1, Ctnnd1, Ctsb, Ctsc,
Ctse, Cttnbp2, Ctu1, Ctu2, Cul4b, Cul9, Cwc15, Cwf19l2, Cxxc1, Cyb561, Cyb561d1, Cyb5a, Cyb5d2, Cyb5r4, Cyba, Cyfip1, CYHR1, Cyld, Cyp20a1, Cyp4f13, Cyp4f16, Cyp4f41-ps, Cyp51, Cyrib, Cyth1,
Cyth2, Cyth3, Cyth4, D030056L22Rik, D130017N08Rik, D16Ertd472e, D17H6S53E, D330023K18Rik, D330041H03Rik, D5Ertd579e, D5Ertd605e, D630045J12Rik, D7Ertd143e, D930015M05Rik, D930020B18Rik, D930048N14Rik, Dact1, Dalrd3, Dand5, Dapk3, Dars2, Daxx, Dazap1, Dbr1, Dcaf1,
Dcaf10, Dcaf11, Dcaf17, Dcaf4, Dcaf5, Dcbld2, Dcdc2b, Dclre1a, Dcp1a, Dcp1b, Dcps, Dctn1, Dctn3, Dctn5, Dctpp1, Dcun1d1, Dcun1d5, Ddb1, Ddb2, Ddhd1, Ddhd2, Ddi2, Ddit3, Ddit4, Ddx10,
Ddx19a, Ddx21, Ddx23, Ddx25, Ddx27, Ddx31, Ddx39a, Ddx3x, Ddx43, Ddx46, Ddx49, Ddx5, Ddx50, Ddx51, Ddx52, Ddx54, Ddx56, Ddx59, Decr2, Dedd, Degs1, Degs2, Dennd11, Dennd1b, Dennd1c,
Denr, Depdc1b, Depdc5, Depdc7, Deptor, Dera, Derl1, Desi2, Dexi, Dgat1, Dgat2, Dgcr6, Dgcr8, Dgkd, Dgke, Dgkq, Dgkz, Dglucy, Dhdds, Dhfr, Dhodh, Dhps, Dhrs1, Dhrs13, Dhrs7,
Dhrs7b, Dhx16, Dhx29, Dhx30, Dhx33, Dhx34, Dhx36, Dhx37, Dhx38, Dhx40, Dhx8, Dhx9, Diablo, Diaph1, Diaph3, Dicer1, Dido1, Dimt1, Dipk1a, Dipk2a, Dis3l2, Disp3, Dkc1, Dlec1, Dleu2,
Dlst, Dmac1, Dmac2, Dmap1, Dmtn, Dmwd, Dmxl2, Dna2, Dnaaf19, Dnaaf3, Dnaaf4, Dnaaf5, Dnaaf8, Dnaaf9, Dnah1, Dnai4, Dnaja2, Dnaja4, Dnajb14, Dnajb4, Dnajb6, Dnajb9, Dnajc13, Dnajc16, Dnajc17,
Dnajc18, Dnajc21, Dnajc22, Dnajc25, Dnajc27, Dnajc3, Dnajc30, Dnajc6, Dnal1, Dnal4, Dnase1l1, Dnm1, Dnmbp, Dnpep, Dnttip2, Dock11, Dock2, Dock6, Dock8, Dok2, Dok3, Dolpp1, Dot1l, Dpagt1, Dpf1,
Dpf3, Dph1, Dph2, Dph3, Dph5, Dph7, Dpp3, Dpp7, Dpp8, Dpp9, Dr1, Dram2, Drap1, Drd5, Drg2, Dscc1, Dsel, Dsn1, Dst, Dstyk, Dtl, Dtnb, Dtx4, Dubr, Dus1l,
Dus3l, Dus4l, Dusp1, Dusp10, Dusp12, Dusp14, Dusp16, Dusp19, Dusp2, Dusp22, Dusp23, Dusp3, Dusp5, Dusp8, Dusp9, Dvl1, Dvl3, Dxo, Dxz4, Dync2i2, Dynlrb1, Dynlt1a, Dynlt1b, Dynlt2b, Dyrk1b,
Dyrk2, E130304I02Rik, E2f6, E2f7, Eaf2, Ebag9, Ecd, Ech1, Echdc1, Echs1, Eci2, Ecsit, Ect2, Edc3, Edc4, Edem1, Edem2, Ednra, Eef1akmt1, Eef1akmt2, Eef1e1, Eef1g, Eeig1, Eeig2, Eepd1,
Efhd1, Efhd2, Efl1, Efna1, Efna3, Efnb1, Egln2, Egln3, Egr1, Ehhadh, Ehmt1, Eid2, Eif1ad, Eif1ax, Eif1b, Eif2a, Eif2ak2, Eif2b1, Eif2b2, Eif2b5, Eif2d, Eif2s3y, Eif3c, Eif3h, Eif3i,
Eif3j1, Eif3j2, Eif3l, Eif4ebp1, Eif4ebp2, Eif4ebp3, Eif4g3, Eif4h, Eif5, Elac1, Elf1, Elf4, Elk4, Eloa, Elob, Eloc, Elovl3, Elovl5, Elp1, Elp6, Emc1, Emc2, Emc3, Emc6, Emc7,
Emc9, Emd, Eme1, Emilin2, Eml2, Eml3, Eml5, Eml6, Emsy, Endod1, Endog, Eno1b, Eno2, Enox2, Entpd4, Entpd5, Entpd7, Entr1, Entrep3, Epb41l2, Epb41l5, Epg5, Ephx1, Eps8, Erap1,
Erbin, Erc1, Ercc2, Ercc3, Ercc4, Ercc6, Ercc6l, Ercc8, Erfe, Ergic2, Ergic3, Erh, Eri3, Erich1, Erlec1, Erlin1, Ermap, Ern1, Ero1a, Ero1b, Erp44, Errfi1, Esco1, Esd, Espl1,
Espnl, Esrp2, Esyt1, Esyt2, Esyt3, Etaa1, Etfa, Etfb, Etnk1, Ets1, Ets2, Etv3, Etv4, Etv5, Etv6, Evpl, Exd1, Exo1, Exoc1, Exoc2, Exoc4, Exosc10, Exosc6, Exosc8, Exosc9,
Extl1, Extl2, Ezh1, F2r, F420014N23Rik, F730035M05Rik, F730043M19Rik, F8a, Faah, Faap100, Fads1, Fads2, Fads3, Fads6, Faf1, Faf2, Fahd1, Faim, Fam111a, Fam117a, Fam117b, Fam120a, Fam120aos, Fam133b, Fam149b,
Fam161b, Fam162a, Fam171a2, Fam174c, Fam178b, Fam193a, Fam193b, Fam199x, Fam20b, Fam219a, Fam219b, Fam220a, Fam234b, Fam241a, Fam241b, Fam32a, Fam3a, Fam3c, Fam50a, Fam72a, Fam76a, Fam89a, Fam98a, Fam98c, Fanca,
Fancb, Fancc, Fancf, Fanci, Fancl, Fars2, Farsa, Farsb, Fastkd2, Fastkd3, Fbf1, Fbl, Fbrsl1, Fbxl12os, Fbxl14, Fbxl17, Fbxl18, Fbxl2, Fbxl20, Fbxl4, Fbxl6, Fbxo11, Fbxo21, Fbxo24, Fbxo25,
Fbxo28, Fbxo31, Fbxo33, Fbxo36, Fbxo4, Fbxo41, Fbxo43, Fbxo44, Fbxo45, Fbxo46, Fbxo47, Fbxo48, Fbxo7, Fbxw11, Fcf1, Fcgr2b, Fdps, Fdx1, Fdx2, Fdxacb1, Fem1b, Fez2, Fgd1, Fgd3, Fgf15,
Fgl2, Fhip1b, Fhl4, Fhod1, Fibp, Ficd, Firre, Fis1, Fkbp14, Fkbp15, Fkbp1a, Fkbp1b, Fkbp3, Fkbp4, Fkbp5, Fkbp7, Flcn, Fli1, Flii, Flt1, Flvcr1, Flywch1, Flywch2, Fmnl2, Fmo5,
Fmr1, Fnbp1, Fnip1, Fos, Fosb, Foxd2, Foxj3, Foxk1, Foxo3, Foxo4, Foxp4, Foxq1, Foxred1, Fpgt, Fra10ac1, Frey1, Frmd6, Frmd8, Frs2, Fstl3, Ftl1, Fto, Fubp3, Fuca1, Fuca2,
Fundc2, FUT10, Fut4, Fuz, Fv1, Fxn, Fxr2, Fyco1, Fyn, Fyttd1, Fzd5, Fzd7, Fzr1, G2e3, G3bp1, G3bp2, G6pdx, Gaa, Gab2, Gab3, Gabarap, Gabbr1, Gabpa, Gadd45a, Gadd45b,
Gadd45g, Gadd45gip1, Azin2, Galns, Galnt1, Galnt10, Galnt11, Galnt6, Galnt9, Gapdh, Garem1, Gas5, Gata1, Gata3un, Gatad2a, Gatb, Gatc, Gatd1, Gatd3a, Gba1, Gbe1, Gbf1, Gca, Gcc1, Gcdh,
Gch1, Gclc, Gcn1, Gcsh, Gdap1l1, Gde1, Gdf1, Gdf11, Gdi1, Gdi2, Gemin6, Gemin7, Gemin8, Gfer, Gfpt2, Gfus, Gga1, Gga3, Ggact, Ggct, Ggcx, Ggnbp1, Ghdc, Ghitm, Gimap9,
Ginm1, Gins3, Gipc3, Gk, Gk5, Gkap1, Gle1, Glg1, Gli2, Glis3, Glmn, Glmp, Glo1, Glrx, Glrx5, Gls2, Gls, Glt8d1, Gltp, Glud1, Glul, Glyr1, Gm10052, Gm10785, Gm12522, Gm13363,
Gm14023, Gm14325, Gm14326, Gm14379, Gm14403, Gm14634, Gm15545, Gm15706, Gm15850, Gm16062, Gm16576, Gm16677, Gm16897, Gm17769, Gm1976, Gm2011, Gm20604, Gm20753, Gm2093, Gm3230, Gm4285, Gm4532, Gm4890, Gm4925, Gm5069,
Gm5113, Gm527, Gm5643, Gm6644, Gm6787, Gm7367, Gm9767, Gm9776, Gm9895, Gmds, Gmfb, Gmip, Gmnn, Gmpr2, Gna11, Gnai3, Gnao1, Gnb1, Gnb2, Gnb4, Gng10, Gng5, Gng7, Gngt2, Gnl3l,
Gnpda2, Gnpnat1, Gnptab, Gnptg, Golga4, Golim4, Golm1, Golm2, Golph3, Golt1b, Gorab, Gorasp1, Gosr1, Gosr2, Got1, Gp1ba, Gp5, Gpaa1, Gpalpp1, Gpam, Gpank1, Gpat4, Gpatch11, Gpatch8, Gpbp1,
Gpc4, Gphn, Gphr, Gpn1, Gpn3, Gpr107, Gpr132, Gpr137b-ps, Gpr139, Gpr146, Gpr157, Gpr158, Gpr162, Gpr180, Gpr19, Gprasp1, Gprasp3, Gps2, Gpsm1, Gpsm2, Gpsm3, Gpt2, Gpx7, Grcc10, Grhl1,
Grin2d, Grina, Grk2, Grk5, Grn, Grpel1, Grtp1, Gsdmd, Gstcd, Gstk1, Gstm1, Gstp1, Gstt3, Gtf2b, Gtf2f2, Gtf2h2, Gtf2h5, Gtf2i, Gtf2ird1, Gtf3c1, Gtf3c2, Gtf3c3, Gtf3c4, Gtf3c5, Gtpbp4,
Gtse1, Gusb, Gsr, Gxylt2, Gyg1, H1f1, H1f2, H1f3, H1f4, H2-K2, H2-L, H2-Q10, H2-Q4, H2-T11-ps, H2-T13, H2-T22, H2-T23, H2ac10, H2ac15, H2ac20, H2ac22, H2ac4, H2ac7, H2ax, H2bc12,
H2bc14, H2bc18, H2bc22, H2bc4, H2bc8, H2bc9, H3c10, H3c11, H3c2, H3c3, H3c6, H3c8, H3f3a, H3f3b, H4c14, H4c3, H4c4, H4c6, H6pd, Habp4, Hacl1, Hadh, Hadha, Hapln4, Harbi1,
Hars1, Hat1, Haus2, Haus3, Haus4, Haus5, Haus6, Haus7, Hax1, Hbegf, Hccs, Hcfc1r1, Hcls1, Hcn3, Ppox, Hcrtr1, Hdac1, Hdac10, Hdac11, Hdac2, Hdac6, Hdac8, Hddc3, Hdgfl2, Hdhd5,
Hdlbp, Heatr1, Heatr3, Heatr6, Hebp1, Heca, Hdc, Hectd3, Hecw2, Heg1, Helq, Helz2, Hemgn, Hemk1, Hemk2, Herc1, Herpud1, Herpud2, Hexa, Hexb, Hexd, Hexim1, Hgsnat, Hibadh, Hic1, Hic2,
Hif1an, Higd1a, Higd2a, Hilpda, Hint1, Hint2, Hint3, Hipk1, Hirip3, Hk2, Hltf, Hmbox1, Hmces, Hmga2-ps1, Hmgb3, Hmgn1, Hmgn2, Hmx2, Hnrnpa1, Hnrnpd, Hnrnpdl, Hnrnph2, Hnrnph3, Cpd, Homer3,
Homez, Hormad2, Hoxb13, Hoxc4, Hp1bp3, Hpcal1, Hpf1, Hps1, Hps3, Hrk, Hs3st3b1, Hs6st1, Hsbp1, Hscb, Hsd11b2, Hsd17b10, Hsd17b8, Hsdl2, Hsf1, Hsf2, Hsf4, Hsp90ab1, Hsp90b1, Hspa4l, Hspa5,
Hspbap1, Hspbp1, Hsph1, Htatsf1, Hus1, Huwe1, Hyal1, Hyal2, Hyal3, Hycc2, Hyls1, I830077J02Rik, Iah1, Iars1, Ice2, Id1, Idh3a, Idh3g, Idi1, Ids, Idua, Ier2, Ier3, Ier5, Iffo1,
Ifi27l2a, Ifi35, Ifit2, Ifitm2, Ifitm7, Ifrd1, Ift140, Ift22, Ift25, Ift46, Ift54, Ift81, Ift88, Iftap, Igbp1, Igf2r, Ighmbp2, Igsf8, Ik, Ikbkg, Ikzf5, Il10rb, Il1r1, Il1rap, Il4i1b,
Il4ra, Il6ra, Il6st, Il9r, Ilf2, Ilk, Immp1l, Imp4, Impact, Impdh1, Impdh2, Inafm2, Ing2, Ing3, Inip, Inka2, Ino80, Ino80b, Ino80c, Ino80d, Ino80dos, Inpp5a, Inpp5b, Insig1, Ints1,
Ints11, Ints12, Ints2, Ints3, Ints4, Ints6, Ints9, Ip6k1, Ipmk, Ipo11, Ipo13, Ipo4, Ipo5, Ipo7, Iqcc, Iqce, Iqch, Iqgap3, Irak1bp1, Irak3, Ireb2, Irf1, Irf2bp1, Irf7, Irgq,
Isg20, Isl1, Isoc2a, Isoc2b, Ist1, Isyna1, Itch, Itfg1, Itfg2, Itgal, Itgb1, Itgb1bp1, Itgb1bp2, Itgb3bp, Itpk1, Itpkb, Itpr1, Itpr3, Itprip, Itpripl1, Itsn1, Itsn2, Ivd, Ivns1abp, Iws1,
Jade1, Jade2, Jkamp, Jmjd6, Jmjd7, Jmy, Josd1, Jpt1, Jpt2, Jpx, Jup, Kank3, Kank4, Kansl1, Kansl2, Kantr, Kars1, Kat2a, Kat5, Kat7, Kat8, Katnal1, Katnal2, Kbtbd7, Kcmf1,
Elk1, Kcnk5, Kcnk6, Kcnn1, Kcnn2, Kcnq1ot1, Kcnt1, Kctd2, Kctd3, Kctd5, Kctd9, Kdelr2, Kdelr3, Kdg4, Kdm1a, Kdm2b, Kdm5c, Kdm5d, Kdm8, Kdr, Khk, Kif13b, Kif15, Kif16b, Kif18a,
Kif18b, Kif1b, Kif20a, Mpp1, Kif21b, Kif22, Kif24, Kif3a, Kif3b, Kif3c, Kif4, Kif6, Kin, Kiss1r, Sco1, Klc1, Klc3, Klf10, Klf11, Klf16, Klf5, Klhdc1, Klhdc2, Klhl11, Klhl12,
Klhl18, Klhl23, Klhl36, Klrg2, Kmt2c, Kmt5a, Kmt5c, Kpna1, Kpna3, Kpna4, Kpnb1, Kptn, Kras, Krit1, Krtcap2, Ksr1, Kyat3, L2hgdh, Lactb, Lage3, Lama5, Lamc1, Lamp1, Lamp2, Lamtor5,
Lancl1, Laptm5, Large1, Larp1b, Larp6, Lars2, Lasp1, Lat, Lats2, Lbx2, Lcmt1, Ldah, Dld, Ldlrap1, Lemd2, Leng8, Leo1, Leprotl1, Letm1, Letm2, Lfng, Lgals1, Lgr4, Lig3, Lig4,
Limd1, Limd2, Limk1, Limk2, Lims1, Lin37, Lin54, Lins1, Lix1l, Llgl1, Llgl2, Llph, Lman2, Lman2l, Lmbrd1, Lmf1, Lmna, Lmnb2, Lmo4, Lmod1, Lmtk2, Lonp1, Lpar2, Lpcat1, Lpin1,
Lppos, Lrba, Lrfn4, Lrguk, Lrig1, Lrig2, Lrmda, Lrp10, Lrp12, Lrp4, Lrp5, Lrpap1, Lrpprc, Lrrc14, Lrrc27, Lrrc40, Lrrc41, Lrrc45, Lrrc49, Lrrc51, Lrrc58, Lrrc59, Lrrc75a, Lrrc8a, Lrrc8c,
Lrrcc1, Lrrfip2, Lrriq3, Lrrk1, Lrwd1, Lsg1, Lsm1, Lsm10, Lsm11, Lsm12, Lsm14b, Lsm2, Lsm5, Lsm7, Lss, Lst1, Lta4h, Ltb4r2, Ltc4s, Ltk, Ltn1, LTO1, Luc7l3, Luzp1, Ly6h,
Lypla1, Lypla2, Lyrm1, Lyrm2, Lyrm4, Lyset, Lysmd3, Lysmd4, Lzic, M6pr, Macf1, Macrod1, Macroh2a3, Mad2l1, Mad2l1bp, Mad2l2, Maea, Maf, Maf1, Maff, Mafk, Maged1, Magee1, Magoh, Magt1,
Maip1, Mak16, Malat1, Malt1, Man1a, Man1a2, Man2b1, Man2c1, Manba, Manea, Manf, Map2k1, Map2k2, Map2k3, Map2k3os, Map2k5, Map2k7, Map3k11, Map3k14, Map3k2, Map3k4, Map3k8, Map4, Map4k2, Map7d1,
Mapk12, Mapk6, Mapk7, Mapk8, Mapk8ip3, Mapk9, Mapkap1, Mapkapk3, Mapre1, MARC2, Marchf3, Marchf5, Marchf7, Marchf8, Mark1, Mark2, Mark3, Marveld1, Mat2a, Matcap2, Max, Mbd1, Pcm1, Mbd2, Mbd4, Mbip,
Mblac1, Mbnl2, Mboat1, Mboat7, Mbtps1, Mbtps2, Mccc1, Mcm3, Mcm7, Mcm8, Mcmbp, Mcoln1, Mcph1, Mcrip2, Mcu, Mcur1, Mdc1, Mdh1, Mdn1, Mdp1, Me2, Meak7, Mecp2, Mecr, Med1,
Med10, Med11, Med12, Med13l, Med15, Med16, Med17, Med19, Med21, Med25, Med27, Med28, Mef2b, Megf8, Meiob, Meis1, Meis3, Metap1, Metrn, Metrnl, Mettl1, Mettl14, Mettl15, Mettl17, Mettl18,
Mettl22, Mettl23, Mettl25, Mettl25b, Mettl26, Mettl27, Mettl28, Mettl4, Mettl5, Mex3d, Mfap1a, Mfap1b, Mfn1, Mfn2, Mfng, Mfsd1, Mfsd12, Mfsd2a, Mfsd2b, Mfsd6, Mfsd8, Mga, Mgarp, Mgat4b, Mgat5,
Mgrn1, Mgst3, Mib1, Mib2, Mical1, Micos13, Micu1, Micu2, Micu3, Mideas, Midn, Mief1, Mien1, Mier1, Mier2, Mier3, Mif4gd, Miga1, Miip, Mims1, Mindy2, Mindy3, Mink1, Minpp1, Mipol1

Gene set: POLR2A MEL cell line mm9
